Organism: Homo sapiens
Source: Harmonizome dataset NURSA Protein Complexes
Set type: protein complex
Association: protein-protein complex associations by identification of protein in complex recovered using IP-MS
Measurement: protein complex by immuno-precipitation followed by mass spectrometry

Genes (63):
- OXSR1 (oxidative stress responsive kinase 1)
- CCT4 (chaperonin containing TCP1 subunit 4)
- TUBA4A (tubulin alpha 4a)
- STAG2 (STAG2 cohesin complex component)
- CDC5L (cell division cycle 5 like)
- TUBB (tubulin beta class I)
- CUTA (cutA divalent cation tolerance homolog)
- PDS5B (PDS5 cohesin associated factor B)
- HSPA8 (heat shock protein family A (Hsp70) member 8)
- KDM1A (lysine demethylase 1A)
- HNRNPK (heterogeneous nuclear ribonucleoprotein K)
- RPLP2 (ribosomal protein lateral stalk subunit P2)
- PUF60 (poly(U) binding splicing factor 60)
- TCEAL1 (transcription elongation factor A like 1)
- CDCA5 (cell division cycle associated 5)
- PCBP1 (poly(rC) binding protein 1)
- RBBP4 (RB binding protein 4, chromatin remodeling factor)
- TYW3 (tRNA-yW synthesizing protein 3 homolog)
- HDAC1 (histone deacetylase 1)
- DCD (dermcidin)
- SMC3 (structural maintenance of chromosomes 3)
- HSPA5 (heat shock protein family A (Hsp70) member 5)
- WAPL (WAPL cohesin release factor)
- TUBA3C (tubulin alpha 3c)
- CCDC25 (coiled-coil domain containing 25)
- NDRG1 (N-myc downstream regulated 1)
- VIM (vimentin)
- UBR4 (ubiquitin protein ligase E3 component n-recognin 4)
- HSP90AB1 (heat shock protein 90 alpha family class B member 1)
- TRIM28 (tripartite motif containing 28)
- PDS5A (PDS5 cohesin associated factor A)
- ZNF638 (zinc finger protein 638)
- TUBB4B (tubulin beta 4B class IVb)
- LMNA (lamin A/C)
- PCMT1 (protein-L-isoaspartate (D-aspartate) O-methyltransferase)
- MCF2L (MCF.2 cell line derived transforming sequence like)
- FHL3 (four and a half LIM domains 3)
- EIF4A3 (eukaryotic translation initiation factor 4A3)
- TRIP13 (thyroid hormone receptor interactor 13)
- EEF1A1 (eukaryotic translation elongation factor 1 alpha 1)
- ZBTB1 (zinc finger and BTB domain containing 1)
- UBC (ubiquitin C)
- SHTN1 (shootin 1)
- TKT (transketolase)
- EEF1G (eukaryotic translation elongation factor 1 gamma)
- SMC1A (structural maintenance of chromosomes 1A)
- KCMF1 (potassium channel modulatory factor 1)
- TRIM21 (tripartite motif containing 21)
- VCP (valosin containing protein)
- SEPTIN8 (septin 8)
- HSPA1A (heat shock protein family A (Hsp70) member 1A)
- CCT5 (chaperonin containing TCP1 subunit 5)
- RAD21 (RAD21 cohesin complex component)
- RPL7 (ribosomal protein L7)
- RUVBL1 (RuvB like AAA ATPase 1)
- GAPDH (glyceraldehyde-3-phosphate dehydrogenase)
- NPM1 (nucleophosmin 1)
- VCAN (versican)
- TSBP1 (testis expressed basic protein 1)
- DTNA (dystrobrevin alpha)
- DDB1 (damage specific DNA binding protein 1)
- CCT2 (chaperonin containing TCP1 subunit 2)
- PLIN3 (perilipin 3)

Gene list: BL5993 (ZNF638)
